Disease: neuromuscular disease
Species: Rattus norvegicus
Database: Alliance of Genome Resources disease annotations
Description: A neuropathy that affect the nerves that control the voluntary muscles.
Identifier: DOID:440
Synonyms: neuromuscular diseases; NEUROMUSCULAR DISORDER
Parent terms: is a musculoskeletal system disease; is a neuropathy
Child terms with annotated genes: congenital hypomyelinating neuropathy (3); muscular disease (796); Charcot-Marie-Tooth disease (107); motor neuron disease (211); neuromuscular junction disease (62); chronic fatigue syndrome (14)
Further genes annotated only to more specific terms: 1045
Evidence codes: IEA electronic annotation; IEP expression pattern

Associated genes (11):
- Camk2a (calcium/calmodulin-dependent protein kinase II alpha): implicated via orthology, IEA based on CaMKII (Dme)
- Camk2b (calcium/calmodulin-dependent protein kinase II beta): implicated via orthology, IEA based on CaMKII (Dme)
- Camk2d (calcium/calmodulin-dependent protein kinase II delta): implicated via orthology, IEA based on CaMKII (Dme)
- Camk2g (calcium/calmodulin-dependent protein kinase II gamma): implicated via orthology, IEA based on CaMKII (Dme)
- Dhx16 (DEAH-box helicase 16): implicated via orthology, IEA based on DHX16 (Hsa)
- Gdnf (glial cell derived neurotrophic factor): marker, IEP PMID:29307828
- Gpi (glucose-6-phosphate isomerase): implicated via orthology, IEA based on GPI (Hsa)
- Nemf (nuclear export mediator factor): implicated via orthology, IEA based on Nemf (Mmu), RQC2 (Sce)
- Nrcam (neuronal cell adhesion molecule): implicated via orthology, IEA based on NRCAM (Hsa)
- Rfc4 (replication factor C subunit 4): implicated via orthology, IEA based on RFC4 (Hsa)
- Trpv4 (transient receptor potential cation channel, subfamily V, member 4): implicated via orthology, IEA based on TRPV4 (Hsa)
